abnormal telencephalon morphology
Mus musculus, Mouse Genome Informatics, Mammalian Phenotype annotations of single-gene genotypes

any structural anomaly of the enlarged anteriolateral part of the brain; consists of the paired cerebral hemispheres and olfactory bulbs, the basal ganglia and the connecting structures, and is considered to be the seat of conscious mental processes; it develops from the anterior-most embryological division of the brain that develops from the prosencephalon

Identifier: MP:0000787
Parent terms: is a abnormal forebrain morphology
Child terms with annotated genes: telencephalon hypoplasia (9); abnormal lateral ventricle morphology (166); abnormal telencephalon development (129); abnormal striatum morphology (77); abnormal cerebral hemisphere morphology (605); abnormal olfactory lobe morphology (152); abnormal septum of telencephalon morphology (2); absent telencephalon (2)
Further genes annotated only to more specific terms: 780

Genes whose perturbation gives this phenotype (43):
- Ranbp1 (RAN binding protein 1): Ranbp1<Gt(S17-6E1)1.1Sor>/Ranbp1<Gt(S17-6E1)1.1Sor> PMID:25452572
- Tubb2b (tubulin, beta 2B class IIB): Tubb2b<brdp>/Tubb2b<brdp> PMID:21515572; Tubb2b<brdp>/Tubb2b<brdp> PMID:23727838
- Dync2i2 (dynein 2 intermediate chain 2): Dync2i2<Tn(pb-Act-RFP)1.1Zhu>/Dync2i2<Tn(pb-Act-RFP)1.1Zhu> PMID:37228654
- Ift172 (intraflagellar transport 172): Ift172<tm1Lmgd>/Ift172<tm1Lmgd> PMID:18930042
- Htt (huntingtin): Htt<tm7Mem>/Htt<tm7Mem> PMID:9398841; Htt<tm1Mem>/Htt<tm7Mem> PMID:9398841
- Apaf1 (apoptotic peptidase activating factor 1): Apaf1<fog>/Apaf1<fog> PMID:9216040
- Fzd3 (frizzled class receptor 3): Fzd3<tm1Nat>/Fzd3<tm1Nat> PMID:12351730
- Arl6 (ADP-ribosylation factor-like 6): Arl6<tm2Vcs>/Arl6<tm2Vcs> PMID:22139371
- Bag6 (BCL2-associated athanogene 6): Bag6<tm1Pmc>/Bag6<tm1Pmc> PMID:16287848
- Hspg2 (perlecan (heparan sulfate proteoglycan 2)): Hspg2<tm1Ref>/Hspg2<tm1Ref> PMID:10579729
- Slc1a2 (solute carrier family 1 (glial high affinity glutamate transporter), member 2): Slc1a2<tm1Kta>/Slc1a2<tm1Kta> PMID:9180080
- App (amyloid beta precursor protein): App<tm1Ini>/App<+> PMID:15147316
- Dync2i1 (dynein 2 intermediate chain 1): Dync2i1<Tn(pb-Act-RFP)1.1Zhu>/Dync2i1<Tn(pb-Act-RFP)1.1Zhu> PMID:37228654
- Pgap1 (post-GPI attachment to proteins 1): Pgap1<oto>/Pgap1<oto> PMID:10529425
- Dkk1 (dickkopf WNT signaling pathway inhibitor 1): Dkk1<tm1Lmgd>/Dkk1<tm1Lmgd> PMID:11702953
- Zfp423 (zinc finger protein 423): Zfp423<nur12>/Zfp423<nur12> PMID:17151198
- Hydin (HYDIN, axonemal central pair apparatus protein): Hydin<hy3>/Hydin<hy3> PMID:4732188
- Psap (prosaposin): Psap<tm1Ggb>/Psap<tm1Ggb> PMID:17353235
- Eid1 (EP300 interacting inhibitor of differentiation 1): Eid1<em1Gpt>/Eid1<em1Gpt> PMID:30926163
- Ncor2 (nuclear receptor co-repressor 2): Ncor2<tm1Rsd>/Ncor2<tm1Rsd> PMID:17928865
- Ift88 (intraflagellar transport 88): Ift88<cbbs>/Ift88<cbbs> PMID:19036983; Ift88<cbbs>/Ift88<tm1.1Bky> PMID:19036983
- Id4 (inhibitor of DNA binding 4): Id4<tm1Mais>/Id4<tm1Mais> PMID:15469968
- Klf7 (Kruppel-like transcription factor 7 (ubiquitous)): Klf7<tm1Rmz>/Klf7<tm1Rmz> PMID:15964824
- Adgra2 (adhesion G protein-coupled receptor A2): Adgra2<tm1Cjku>/Adgra2<tm1Cjku> PMID:21071672; Adgra2<tm1.2Bstc>/Adgra2<tm1.2Bstc> PMID:21421844
- Smarcc1 (SWI/SNF related BAF chromatin remodeling complex subunit C1): Smarcc1<tm1Rhs>/Smarcc1<+> PMID:11604513
- Dmrta2 (doublesex and mab-3 related transcription factor like family A2): Dmrta2<tm1Ejbd>/Dmrta2<tm1Ejbd> PMID:22923088
- S1pr1 (sphingosine-1-phosphate receptor 1): S1pr1<tm1Rlp>/S1pr1<tm1Rlp> PMID:16314531
- Lhx2 (LIM homeobox protein 2): Lhx2<tm1Dra>/Lhx2<tm1Dra> PMID:9247336
- Hesx1 (homeobox gene expressed in ES cells): Hesx1<tm1Icar>/Hesx1<tm1Icar> PMID:17360769; Hesx1<tm3Jpmb>/Hesx1<tm3Jpmb> PMID:19093031
- Chd7 (chromodomain helicase DNA binding protein 7): Chd7<Coa1>/Chd7<+> PMID:22658483; Chd7<Gt(S20-7E1)Sor>/Chd7<+> PMID:19279158
- Lrp2 (low density lipoprotein receptor-related protein 2): Lrp2<tm1Her>/Lrp2<tm1Her> PMID:8710893
- Dbn1 (drebrin 1): Dbn1<tm1b(KOMP)Wtsi>/Dbn1<tm1b(KOMP)Wtsi>
- Mapk8ip3 (mitogen-activated protein kinase 8 interacting protein 3): Mapk8ip3<tm1Plhn>/Mapk8ip3<tm1Plhn> PMID:15572149
- Rfx4 (regulatory factor X, 4 (influences HLA class II expression)): Rfx4<m269Asp>/Rfx4<m269Asp> PMID:19887680
- Foxg1 (forkhead box G1): Foxg1<tm1M>/Foxg1<tm1M> PMID:7605629; Foxg1<tm1(cre)Skm>/Foxg1<+> PMID:17640820; Foxg1<tm1M>/Foxg1<tm1M> PMID:12151532
- Pax6 (paired box 6): Pax6<4Neu>/Pax6<4Neu> PMID:15548580; Pax6<tm1.1Ued>/Pax6<tm1.1Ued> PMID:19500363
- Gsx2 (GS homeobox 2): Gsx2<tm2.2Kc>/Gsx2<tm2.2Kc> PMID:19709628
- Arx (aristaless related homeobox): Arx<tm1Kki>/Y PMID:12379852
- Ndst1 (N-deacetylase/N-sulfotransferase (heparan glucosaminyl) 1): Ndst1<tm1.1Grob>/Ndst1<tm1.1Grob> PMID:16020517
- Pcdh10 (protocadherin 10): Pcdh10<tm1Lex>/Pcdh10<tm1Lex> PMID:17721516
- Lrp6 (low density lipoprotein receptor-related protein 6): Lrp6<Gw>/Lrp6<Gw> PMID:21228006
- Shh (sonic hedgehog signaling molecule): Shh<tm1Chg>/Shh<tm1Chg> PMID:8837770
- Casp9 (caspase 9): Casp9<tm1Flv>/Casp9<tm1Flv> PMID:9708735
